ZNF138 (zinc finger protein 138)
Homo sapiens, ChEA3 tissue library, other lower GI

Content: genes co-expressed with the factor in samples of this tissue

Co-expressed genes (300):
RPAP3, NME7, KCNE1, FRA10AC1, PDCL, PRMT9, COIL, CEP162, MTHFD2L, ACTR6, DNAI4, DNAJC24, BBIP1, RSBN1, CETN3, ZCWPW1, BORCS5, ZNF846, PMAIP1, C2orf15, PTGR2, PAK5, SDAD1P1, MLLT3, ARGLU1,
NPAS3, KIAA1143, LCA5L, HAUS1, PRP4K, SENP7, ZNF100, ACADL, SOX17, CPM, ZNF681, B3GALT1, TM2D1, MAPDA, CCDC170, CDC20B, THAP2, STX17, ALG1L13P, EPB41L2, SUB1, DYNC1I1, ATG12, TSLIG2, CBX3,
GPALPP1, TRMT10A, ANKRD26, SLC25A53, RSF1, C1orf52, SLC25A30, IFT25, C6orf118, ITGB3BP, TMEM161B, FUT8, RP3-449O17.1, CTH, SLC16A12, TEX14, ADAM1B, DGKE, AGBL3, PPP2R3C, CCDC191, CCDC43, RP11-67P15.1, KRR1, ZNF684,
CENPC, KCNJ2, C19orf81, EMC3-AS1, U2SURP, TEC, DAAM1, ANKRD45, ZNF273, TAF1D, BCAP29, EXOSC3, RBMX, ZC2HC1A, RP11-33B1.1, DBF4, C8orf44, MTCO3P12, IFT74, HINT3, ANKRA2, SCGB3A1, SDR42E2, NEK1, AFF2,
HEY2, ZFP37, SNX24, UTP15, RWDD3, RBIS, TLR6, RP11-490K7.4, GOLGA6D, PLA1A, RP11-452D2.2, MRPL19, NBEAP1, IRAK1BP1, ZSCAN31, RNF125, CCDC18, SERBP1, CDKAL1, CEP290, HMGB1, ZNF277, ZNF559, NEK11, TRMT9B,
MROH8, TMEM237, NBPF13P, GNB5, OPN3, COA5, ING1, HS3ST1, RP11-244J10.1, ARIH2OS, ZNF595, CCDC39, EXOC1, SPEF2, DYNC1LI1, KCTD1, VRK2, PTER, BTBD8, MAJIN, RP11-15G8.1, WNT7A, MNAT1, SLC10A7, FBXO16,
KIF27, FYB2, MAGOHB, MDM2, CCDC81, ZNF626, PPM1K, RP11-64D22.1, IQUB, TYW3, NUP42, CR1L, XIAP, PPIL4, SPAG1, HELQ, SAMD13, PSMA3, METTL4, DNAL1, TDRD3, RPF2, TEX10, CNTLN, RSBN1L,
PTPN2, ZNF716, KB-1980E6.2, TMEM107, MTREX, ATP23, DLX6, SPATA17, RNPC3, CATSPERH, SPAG16, AC006042.8, SMIM14, AQP5, OLA1P3, SPTLC1P5, MORN2, STX19, LRRIQ1, PUM3, YAF2, RPS3AP30, AMER3, GOLGA6A, PRIMPOL,
MYCBP, RBMX2P2, IQCN, EXTL2, SLX4IP, MRPL1, IFT81, MYNN, GTF2H2, KMO, AC002984.2, TVP23C, RP11-159H3.1, POC5, C11orf71, AASDH, AS3MT, CTD-3092A11.1, GLMN, TDG, NAA15, CYCSP45, EXOG, DNAI3, SYT12,
CDC37L1, CCDC146, RPL12P16, SPRTN, ZFP82, TENT4B, LPAR6, GPATCH2, ZNF10, RBM48, RBM43, CFAP161, FANCB, FAM216B, ATG14, SAA3P, RPL23AP82, NMI, ACP6, RP11-173G21.1, MTA3, CCDC121, IL5RA, AARD, ESCO1,
PUDPP2, PIGB, ZNF680, EEF1DP1, COPS5, CRIPT, PPP5D1P, AL356053.1, RP5-994D16.11, CHURC1, FCF1, DRC8, FAM181B, DNAH6, SRP72, FAM161A, PAK1IP1, PIGF, VCPKMT, HNRNPDL, MIP, LIPT1, SAXO2, PPIG, UBE2Q2P2,
TRDMT1, CFAP36, RPRML, RP11-552E4.3, THAP5, MNS1, NOL8, FAM217B, SLC30A8, AGBL2, TMEM69, NUDT15, RP11-421N8.1, RP11-144L1.8, ERICH2, BMS1P11, MT-ND4L, GRK4, GRK1, DNAAF11, MPHOSPH6, TACSTD2, ZNHIT6, TMEM116, PRORSD1P
